Organism: Mus musculus
Source: miEAA, miRWalk GO mature

microRNAs (22):
- mmu-miR-34b-5p
- mmu-miR-17-5p
- mmu-miR-449a-5p
- mmu-miR-351-5p
- mmu-miR-125b-5p
- mmu-mir-483
- mmu-let-7b-5p
- mmu-miR-425-5p
- mmu-miR-9-5p
- mmu-miR-15a-5p
- mmu-miR-298-5p
- mmu-miR-149-5p
- mmu-miR-362-5p
- mmu-miR-574-5p
- mmu-miR-124-3p
- mmu-miR-297a-5p
- mmu-miR-122-5p
- mmu-miR-150-5p
- mmu-miR-24-3p
- mmu-miR-31-5p
- mmu-miR-1a-3p
- mmu-let-7d-5p

microRNA set: GO0045840 positive regulation of mitosis
